Organism: Homo sapiens
Source: Rat Genome Database disease ontology annotations
Evidence codes: IAGP association of genotype and phenotype; ISS sequence or structural similarity

Genes annotated directly (1):
- HGSNAT (heparan-alpha-glucosaminide N-acetyltransferase): IAGP from ClinVar; IAGP from OMIM; IAGP from ClinVar PMID:16199547; 11 more

Disease: mucopolysaccharidosis type IIIC
A mucopolysaccharidosis III that has material basis in homozygous or compound heterozygous mutation in the HGSNAT gene on chromosome 8p11.2-p11.1.
Identifier: DOID:0111393
Synonyms: Acetyl-CoA alpha-glucosaminide acetyltransferase deficiency; heparan-alpha-glucosaminide N-acetyltransferase deficiency; HGSNAT deficiency; MPS 3 C; MPS3C; MPS III C
Parent terms: is a autosomal recessive disease; is a mucopolysaccharidosis III
